microRNA: gga-miR-6582-3p
Species: Gallus gallus
Database: miRDB v6.0
Method: targets predicted by MirTarget, scored from 50 to 100; a score above 80 is most likely real

Predicted targets, score 80 to 90 (19):
ARHGAP19, ASB13, CAND1, EIF4E, EVA1B, FRYL, GXYLT2, INPP4B, IRF4, MAT2L, MED13, MKL2, NSUN3, RAP1GAP2, RBM27, STOX2, THOC2, TPPP, TRMT1L

Predicted targets, score 90 to 100 (2):
GSPT2 NRIP2

Transcript models since retired from RefSeq, score 80 or more (25):
XM_001234280, XM_004935074, XM_004940831, XM_004941065, XM_004941383, XM_004945071, XM_015276553, XM_015276555, XM_015276556, XM_015278625, XM_015284462, XM_015285499, XM_015285500, XM_015285501, XM_015294274, XM_015294275, XM_015295815, XM_015295816, XM_015295817, XM_015295818, XM_015295819, XM_015295820, XM_015295821, XM_015297791, XM_425704
